Organism: Homo sapiens
Source: Human Phenotype Ontology gene annotations

Genes with this phenotype in their diseases (10):
- ABCB11 (ATP binding cassette subfamily B member 11): Intrahepatic cholestasis of pregnancy (ORPHA:69665, occasional)
- ABCB4 (ATP binding cassette subfamily B member 4): Intrahepatic cholestasis of pregnancy (ORPHA:69665, occasional)
- ADNP (activity dependent neuroprotector homeobox): ADNP-related multiple congenital anomalies - intellectual disability - autism spectrum disorder (OMIM:615873, 1/10)
- ALDH7A1 (aldehyde dehydrogenase 7 family member A1): Pyridoxine-dependent-developmental and epileptic encephalopathy (ORPHA:3006, occasional)
- ATP8B1 (ATPase phospholipid transporting 8B1): Intrahepatic cholestasis of pregnancy (ORPHA:69665, occasional)
- DST (dystonin): lethal congenital contracture syndrome 12 (OMIM:621511, 1/1)
- NR1H4 (nuclear receptor subfamily 1 group H member 4): Intrahepatic cholestasis of pregnancy (ORPHA:69665, occasional)
- PHIP (PHIP subunit of CUL4-Ring ligase complex): PHIP-related behavioral problems-intellectual disability-obesity-dysmorphic features syndrome (OMIM:617991, 1/3)
- PLPBP (pyridoxal phosphate binding protein): Pyridoxine-dependent-developmental and epileptic encephalopathy (ORPHA:3006, occasional)
- SLC6A5 (solute carrier family 6 member 5): hyperekplexia 3 (OMIM:614618, 2/6)

Phenotype: Meconium stained amniotic fluid
Amniotic fluid containing the earliest stools of a mammalian infant.
Identifier: HP:0012420
Synonyms: Meconium staining of amniotic fluid; Meconium-stained amniotic fluid
Parent terms: is a Abnormality of the amniotic fluid
